Pathway: Alpha6Beta4Integrin
Species: Homo sapiens
Database: Institute of Bioinformatics, Enrichment Map gene sets

Genes (53):
- EIF4E (eukaryotic translation initiation factor 4E)
- LAMB1 (laminin subunit beta 1)
- CLCA1 (chloride channel accessory 1)
- EIF6 (eukaryotic translation initiation factor 6)
- HEL2
- EPHB2 (EPH receptor B2)
- SFN (stratifin)
- ERBIN (erbb2 interacting protein)
- SHC1 (SHC adaptor protein 1)
- PAK1 (p21 (RAC1) activated kinase 1)
- YWHAZ (tyrosine 3-monooxygenase/tryptophan 5-monooxygenase activation protein zeta)
- YES1 (YES proto-oncogene 1, Src family tyrosine kinase)
- FYN (FYN proto-oncogene, Src family tyrosine kinase)
- RHOA (ras homolog family member A)
- EIF4EBP1 (eukaryotic translation initiation factor 4E binding protein 1)
- PIK3CD (phosphatidylinositol-4,5-bisphosphate 3-kinase catalytic subunit delta)
- LAMC1 (laminin subunit gamma 1)
- LAMB2 (laminin subunit beta 2)
- CD151 (CD151 molecule (Raph blood group))
- LAMA5 (laminin subunit alpha 5)
- RTKN (rhotekin)
- ITGA6 (integrin subunit alpha 6)
- PRKCA (protein kinase C alpha)
- YWHAB (tyrosine 3-monooxygenase/tryptophan 5-monooxygenase activation protein beta)
- GRB2 (growth factor receptor bound protein 2)
- ERBB2 (erb-b2 receptor tyrosine kinase 2)
- CASP3 (caspase 3)
- RAC1 (Rac family small GTPase 1)
- PIK3R3 (phosphoinositide-3-kinase regulatory subunit 3)
- SRC (SRC proto-oncogene, non-receptor tyrosine kinase)
- PTPN11 (protein tyrosine phosphatase non-receptor type 11)
- YWHAQ (tyrosine 3-monooxygenase/tryptophan 5-monooxygenase activation protein theta)
- DST (dystonin)
- EGFR (epidermal growth factor receptor)
- LAMA3 (laminin subunit alpha 3)
- LAMB3 (laminin subunit beta 3)
- PIK3CA (phosphatidylinositol-4,5-bisphosphate 3-kinase catalytic subunit alpha)
- ITGB4 (integrin subunit beta 4)
- BAD (BCL2 associated agonist of cell death)
- PIK3R2 (phosphoinositide-3-kinase regulatory subunit 2)
- RPSA (ribosomal protein SA)
- TP73 (tumor protein p73)
- IRS1 (insulin receptor substrate 1)
- COL17A1 (collagen type XVII alpha 1 chain)
- MST1R (macrophage stimulating 1 receptor)
- PIK3R1 (phosphoinositide-3-kinase regulatory subunit 1)
- MTOR (mechanistic target of rapamycin kinase)
- PLEC (plectin)
- SMAD2 (SMAD family member 2)
- HEL113
- NTN1 (netrin 1)
- LAMC2 (laminin subunit gamma 2)
- MYLK3 (myosin light chain kinase 3)
